mitochondrial tRNA 3'-end processing
Sus scrofa, Gene Ontology annotations

The process in which the 3' end of a pre-tRNA molecule is converted to that of a mature tRNA in the mitochondrion.

Identifier: GO:1990180
Synonyms: tRNA 3' processing in mitochondria; tRNA 3' processing in mitochondrion; tRNA 3'-end processing in mitochondria
Parent terms: is a mitochondrial RNA 3'-end processing; is a tRNA 3'-end processing; is a mitochondrial tRNA processing
Aspect: biological process
Evidence codes: IBA biological aspect of ancestor; IEA electronic annotation

Genes annotated directly (4):
- ELAC2 (elaC ribonuclease Z 2): involved in, IBA; IEA
- HSD17B10 (hydroxysteroid 17-beta dehydrogenase 10): involved in, IEA
- TRMT10C (tRNA methyltransferase 10C, mitochondrial RNase P subunit): involved in, IEA
- TRNT1 (tRNA nucleotidyl transferase 1): involved in, IBA; IEA
